nucleotide transport
Schizosaccharomyces pombe, Gene Ontology annotations

The directed movement of a nucleotide, any compound consisting of a nucleoside that is esterified with (ortho)phosphate, into, out of or within a cell.

Identifier: GO:0006862
Parent terms: is a organophosphate ester transport; is a nucleobase-containing compound transport
Child terms with annotated genes: pyrimidine nucleotide transport (1); purine nucleotide transport (5); FAD transport (1); nucleotide transmembrane transport (7)
Aspect: biological process
Evidence codes: IEA electronic annotation

Genes annotated directly (3):
- rim2 (mitochondrial pyrimidine nucleotide transporter): involved in, IEA
- yea6 (NAD+ transporter): involved in, IEA
- flx1 (FAD transporter): involved in, IEA

Further genes annotated to more specific terms (4):
- ggc1 (guanine nucleotide transporter)
- anc1 (ATP:ADP antiporter Anc1)
- SPOM_SPBC12D12.05C (calcium-binding subfamily carrier protein)
- mrx21 (coenzyme A/ diphosphate transporter)
